# diabetes mellitus (part 1 of 2)

Organism: Rattus norvegicus
Source: Alliance of Genome Resources disease annotations
Further genes annotated only to more specific terms: 446
Evidence codes: IAGP association of genotype and phenotype; IDA direct assay; IEA electronic annotation; IEP expression pattern; IMP mutant phenotype

A glucose metabolism disease that is characterized by chronic hyperglycaemia with disturbances of carbohydrate, fat and protein metabolism resulting from defects in insulin secretion, insulin action, or both.

Associated genes (618):
- Twnk (twinkle mtDNA helicase): marker, IEP PMID:22743328
- G6pc1: marker, IEP PMID:16176150; IEP PMID:27366200
- Nr1i3: marker, IEP PMID:20636876
- Ccl5: marker via orthology, IEA based on CCL5 (Hsa)
- Grk1: marker, IEP PMID:15939031
- Txnrd1: marker, IEP PMID:20571744
- Lpl: implicated, IDA PMID:27158912 | marker, IEP PMID:18780778
- Smpd1: implicated, IDA PMID:14983401
- Kcne2: marker, IEP PMID:19267230
- Btc: implicated via orthology, IEA based on BTC (Hsa)
- Hsp90aa1: marker, IEP PMID:21104931
- Gcg (glucagon): marker, IEP PMID:18996945
- Scp2: marker, IEP PMID:7628371
- Cpb2: marker via orthology, IEA based on CPB2 (Hsa)
- Hdac1: marker, IEP PMID:19553350
- Met: marker, IEP PMID:8997394
- Pdgfrb: marker, IEP PMID:10802145
- Foxo3: marker, IEP PMID:12683947; IEP PMID:17082237 | implicated via orthology, IEA based on daf-16 (Cel)
- Slc9a3: implicated, IDA PMID:16244498
- Slc22a1: implicated, IDA PMID:14718608
- Eno2: marker, IEP PMID:15780189
- Furin: marker, IEP PMID:16541018
- Gc: marker, IEP PMID:3838933 | marker via orthology, IEA based on GC (Hsa)
- Kcnma1: marker, IEP PMID:24589593
- Abcg5: marker, IEP PMID:14618236
- Gnb3: implicated via orthology, IEA based on GNB3 (Hsa)
- Smarca4: marker, IEP PMID:23853776
- Ghrl: marker via orthology, IEA based on GHRL (Hsa) | marker, IEP PMID:23965296
- Nfkb2: marker, IEP PMID:18633731
- Apoc3: marker via orthology, IEA based on APOC3 (Hsa)
- Vcam1 (vascular cell adhesion molecule 1): marker, IEP PMID:18983856
- Spp1: implicated, IDA PMID:16528250
- Adora1: implicated, IDA PMID:11593763; IDA PMID:9597368 | marker, IEP PMID:16256246
- Oprm1: implicated, IDA PMID:16901587
- Il10: marker via orthology, IEA based on IL10 (Hsa) | marker, IEP PMID:18787467
- Slc2a2: marker, IEP PMID:19433262
- Plcb3: marker, IEP PMID:15362504
- Gja1: marker, IEP PMID:22110070; IEP PMID:22455314 | implicated, IDA PMID:20609064
- Crp: implicated, IDA PMID:21736771
- Bmp8a: implicated via orthology, IEA based on gbb (Dme)
- Gstm1: implicated via orthology, IEA based on GSTM1 (Hsa)
- Aprt: marker, IEP PMID:2451510
- Ccnb1: marker, IEP PMID:20031167
- Ngf: marker, IEP PMID:19149268; IEP PMID:21136036; IEP PMID:26282349
- Slc1a3: marker, IEP PMID:23595285
- Rgn: marker, IEP PMID:9062895
- Csf1: marker, IEP PMID:19219684
- Hfe: implicated via orthology, IEA based on HFE (Hsa)
- Sstr1: marker, IEP PMID:7956902
- Vdr: implicated via orthology, IEA based on VDR (Hsa)
- Ccnd3: marker, IEP PMID:19276076
- Angpt1: marker, IEP PMID:15047628; IEP PMID:17294737
- Mapk1: implicated, IDA PMID:21330660 | marker, IEP PMID:22045654
- Nat2: implicated via orthology, IEA based on NAT2 (Hsa)
- Pklr: marker, IEP PMID:16900249
- Ptprn: implicated via orthology, IEA based on ida-1 (Cel)
- Fads1: marker, IEP PMID:16099631
- Stat5b: implicated, IMP PMID:17003334
- Slc22a2: marker, IEP PMID:19356064
- Kcnj11: marker, IEP PMID:23785408 | implicated via orthology, IEA based on KCNJ11 (Hsa)
- Nefm: marker, IEP PMID:12941778
- Gabbr1: marker, IEP PMID:2849069
- Foxo1: implicated via orthology, IEA based on daf-16 (Cel)
- Atp2a1: marker, IEP PMID:28483572
- Bmp7: implicated via orthology, IEA based on gbb (Dme)
- Tsc2: marker, IEP PMID:18599524
- Map3k8: marker, IEP PMID:28724746
- Foxo6: implicated via orthology, IEA based on daf-16 (Cel)
- Pdgfb (platelet derived growth factor subunit B): implicated, IDA PMID:9763208 | marker, IEP PMID:12606528; IEP PMID:21367419; IEP PMID:8094359
- Ass1: marker, IEP PMID:11384198
- Apoh: marker via orthology, IEA based on APOH (Hsa)
- Hnrnpa2b1: marker, IEP PMID:18337374
- Ryr2: implicated, IDA PMID:17027851
- Aoc1: marker, IEP PMID:1632778
- Fuca1: marker via orthology, IEA based on FUCA1 (Hsa)
- Pon1: implicated via orthology, IEA based on PON1 (Hsa)
- Galp: implicated, IMP PMID:16046316 | marker, IEP PMID:15256810
- Aldob (aldolase, fructose-bisphosphate B): marker, IEP PMID:2984252
- Ins1 (insulin 1): implicated via orthology, IEA based on INS (Hsa)
- Prkci: marker, IEP PMID:14691046
- Mtor: implicated via orthology, IEA based on MTOR (Hsa) | implicated, IDA PMID:28536139
- Ucp2: marker, IEP PMID:19227473
- Insrr: implicated via orthology, IEA based on InR (Dme), daf-2 (Cel)
- Akr1b1: marker, IEP PMID:8204669
- Clu: marker, IEP PMID:12763621; IEP PMID:23351716
- Timm44: marker, IEP PMID:23255365
- Becn1: marker, IEP PMID:24993523
- Hmox1: marker, IEP PMID:15734859
- Arpc3: marker via orthology, IEA based on ARPC3 (Hsa)
- Igfbp5: marker, IEP PMID:7536658
- Slc37a4: marker, IEP PMID:10567346
- Tjp1 (tight junction protein 1): marker, IEP PMID:16567508
- mt-Cytb: marker, IEP PMID:15126286
- Ptprn2: implicated via orthology, IEA based on ida-1 (Cel)
- Hif1a: marker, IEP PMID:15663958
- Cbr1: marker, IEP PMID:18452227
- Acsl6: marker, IEP PMID:16428347
- Aqp4: marker, IEP PMID:19748503; IEP PMID:22449442
- Hbb-b1: implicated, IDA PMID:33274862 | implicated via orthology, IEA based on HBB (Hsa)
- Npy1r: marker, IEP PMID:18201831
- Prkg1: marker, IEP PMID:15939056; IEP PMID:20186099
- Shbg: marker via orthology, IEA based on SHBG (Hsa)
- Sod2 (superoxide dismutase 2): marker, IEP PMID:19891634
- Mapt: implicated, IDA PMID:28400135
- Il6: implicated via orthology, IEA based on IL6 (Hsa) | implicated, IDA PMID:19328014 | marker, IEP PMID:18976114; IEP PMID:20555424; IEP PMID:28085064
- Itga2: implicated via orthology, IEA based on ITGA2 (Hsa)
- Slc22a12: marker, IEP PMID:28679589
- Hmgcl: marker, IEP PMID:5667251
- Casr: marker, IEP PMID:22844268
- Tnf: marker, IEP PMID:19220660; IEP PMID:20555424; IEP PMID:21481476; 1 more
- Hp: marker via orthology, IEA based on HP (Hsa) | marker, IEP PMID:11072799
- Tfpi: marker via orthology, IEA based on TFPI (Hsa)
- Gja5: implicated, IDA PMID:20609064
- Sox2: marker, IEP PMID:23828673
- Ptgs2: marker, IEP PMID:17720896; IEP PMID:18706904; IEP PMID:21521772
- Hbb-bt: implicated via orthology, IEA based on HBB (Hsa) | marker, IEP PMID:20973890
- Adcy3: marker, IEP PMID:23018249
- Mthfr: marker, IEP PMID:9836532 | implicated via orthology, IEA based on MTHFR (Hsa)
- Ace: marker, IEP PMID:18679036
- Fgf2: marker, IEP PMID:10792180; IEP PMID:12663474
- Gnat1 (G protein subunit alpha transducin 1): marker, IEP PMID:15939031
- Hras: marker, IEP PMID:18514235
- Bdh1: marker, IEP PMID:3548709
- Nr0b2: marker, IEP PMID:17259388
- Bmp6: implicated via orthology, IEA based on gbb (Dme)
- Igf2: marker, IEP PMID:10686593; IEP PMID:17184497 | implicated via orthology, IEA based on IGF2 (Hsa)
- Cxcl12: marker, IEP PMID:18201529
- Cckbr (cholecystokinin B receptor): marker, IEP PMID:15161757
- Foxa3: marker, IEP PMID:11018767
- Dnajc3: implicated via orthology, IEA based on DNAJC3 (Hsa)
- Lct: implicated, IDA PMID:16021836
- Pde5a: implicated, IMP PMID:19542492
- Tgfb2: marker, IEP PMID:17574405
- Mir29a: marker via orthology, IEA based on MIR29A (Hsa) | implicated, IDA PMID:32544883
- Adrb3: marker, IEP PMID:21054861
- Esr1: marker, IEP PMID:15596216; IEP PMID:16734901
- Kif1a: marker, IEP PMID:23776493
- Kit: marker, IEP PMID:17235568
- Ldlr: marker, IEP PMID:18054320
- Prkaa1: implicated, IDA PMID:21548839
- Gcnt1: implicated, IDA PMID:7560067
- Foxp3: marker, IEP PMID:18328191; IEP PMID:32341701
- Fga: marker, IEP PMID:23086277
- Adipoq: marker, IEP PMID:16201273
- Slc8a1: marker, IEP PMID:10944172
- Casp3: marker, IEP PMID:28412870; IEP PMID:19094082; IEP PMID:28843149
- Ptpn22: implicated via orthology, IEA based on PTPN22 (Hsa)
- Txnip: marker, IEP PMID:17675577
- Cp: marker, IEP PMID:16947119
- Gjb2: marker, IEP PMID:22110070
- Fgf21: marker, IEP PMID:23262585
- Gch1: marker, IEP PMID:18061195; IEP PMID:18596126
- Cyp2b1: marker, IEP PMID:17015271
- Cacng4: marker, IEP PMID:27096430
- Ntrk3: marker, IEP PMID:9541170
- Tert: marker, IEP PMID:20031167
- Uck2: marker, IEP PMID:221781
- Kdr (kinase insert domain receptor): marker, IEP PMID:16741021; IEP PMID:22121831
- Gpx1: marker, IEP PMID:15039483; IEP PMID:18387670; IEP PMID:19229592; 1 more
- Bckdha: marker, IEP PMID:9460082
- Sstr5 (somatostatin receptor 5): marker, IEP PMID:7956902
- Ets1: marker, IEP PMID:17622743
- Map2k6: marker, IEP PMID:11473637
- Ppard: marker, IEP PMID:18573863
- Gpx3: implicated, IDA PMID:12753302 | marker, IEP PMID:12753302; IEP PMID:23407453; IEP PMID:32546886
- Kmt5c: marker, IEP PMID:21357467
- Foxo4: implicated via orthology, IEA based on daf-16 (Cel)
- Dll4: marker, IEP PMID:30886104
- Trex2: marker, IEP PMID:20973890
- Polg: marker, IEP PMID:22743328 | implicated, IDA PMID:22743328
- Hes5: marker, IEP PMID:30886104
- Soat2: implicated, IDA PMID:15242859
- Ptgs1: marker, IEP PMID:12086957
- Scd (stearoyl-CoA desaturase): marker, IEP PMID:32535406
- Mir221 (microRNA 221): marker, IEP PMID:32194220
- Lcn2: marker, IEP PMID:15623795; IEP PMID:23085980
- Crtc2: implicated, IMP PMID:23595987
- Slc9a1: implicated, IMP PMID:18057998
- Gpr22: marker, IEP PMID:24937127
- Cs: marker, IEP PMID:12077722; IEP PMID:21088877
- Pnmt: marker, IEP PMID:16396986
- Il17a: marker, IEP PMID:21826658
- Hmbs: marker, IEP PMID:6688350
- Ada: marker, IEP PMID:25955284; IEP PMID:19166862
- Sod1: marker, IEP PMID:20924670; IEP PMID:25541261
- Vldlr: marker, IEP PMID:15878964
- Hgf: marker via orthology, IEA based on HGF (Hsa) | marker, IEP PMID:16297324
- Slc2a3 (solute carrier family 2 member 3): marker, IEP PMID:17935675 | marker via orthology, IEA based on SLC2A3 (Hsa)
- Rasgrf1: marker, IEP PMID:19002579
- Bmpr2: marker, IEP PMID:21521772
- Grin1: marker, IEP PMID:23595285
- Sirt1: implicated via orthology, IEA based on SIR2 (Sce) | marker, IEP PMID:22179968
- Plcg1: marker, IEP PMID:17612968
- Thbs1: implicated, IMP PMID:17640965
- Lrp2: marker, IEP PMID:11685557
- Mef2a: marker, IEP PMID:18413674
- Ctsc: marker, IEP PMID:148980
- Kdm6a: marker, IEP PMID:31266808
- Tpi1: marker, IEP PMID:17465459
- Ggt1: marker via orthology, IEA based on GGT1 (Hsa) | marker, IEP PMID:18291430
- Serpina7: marker via orthology, IEA based on SERPINA7 (Hsa)
- Ide: marker, IEP PMID:29940507
- Ccna2: marker, IEP PMID:20031167
- Ghsr: marker, IEP PMID:23965296
- Si: marker, IEP PMID:12940455
- Ptprd: implicated via orthology, IEA based on PTPRD (Hsa)
- Ezh2: marker, IEP PMID:23508046
- Qdpr: marker, IEP PMID:2758679
- Nos3 (nitric oxide synthase 3): implicated, IDA PMID:18825362 | marker, IEP PMID:18287592; IEP PMID:28976888
- Casp6: implicated, IDA PMID:15662549
- Adora2a: marker, IEP PMID:16256246
- Il1b: implicated, IDA PMID:23197974 | marker, IEP PMID:17669395
- F11r: marker, IEP PMID:18506084
- Ghrh: implicated, IDA PMID:22393012
- Ednra: implicated, IMP PMID:20690982
- Pik3r1: marker, IEP PMID:18430054
- Sstr3: marker, IEP PMID:7956902
- Dbh: marker, IEP PMID:16396986
- Mt2: marker, IEP PMID:26126619
- Pygm: implicated, IDA PMID:11692172
- Hdac4: marker, IEP PMID:19553350
- Gal: marker, IEP PMID:11489087; IEP PMID:26126619
- Lgals3: marker, IEP PMID:21249158
- Npc1l1: marker, IEP PMID:17292734
- Pparg: marker, IEP PMID:18641696
- Prkcb: marker, IEP PMID:17250813
- Star: marker, IEP PMID:20826654
- Jak3: marker, IEP PMID:21575160
- Uprt: marker, IEP PMID:1476792
- Cyp11b3: implicated via orthology, IEA based on CYP11B2 (Hsa)
- Faslg: marker, IEP PMID:19820199
- Pnpla1: implicated via orthology, IEA based on atgl-1 (Cel)
- Dusp1: marker, IEP PMID:17063547; IEP PMID:17647144
- Bche: implicated, IDA PMID:11478742; IDA PMID:12379509; IDA PMID:16187484
- Slc28a2: implicated, IDA PMID:16014043
- Uchl5: marker, IEP PMID:23500140
- Ccr5: marker, IEP PMID:21575160
- Ppat: marker, IEP PMID:2451505
- Fcgbpl1: marker, IEP PMID:20973890
- Gsk3a: marker, IEP PMID:8526919
- Egfr: implicated, IDA PMID:21330660 | marker via orthology, IEA based on EGFR (Hsa)
- Serpinf1: marker, IEP PMID:19237211
- Cat: marker, IEP PMID:20376213; IEP PMID:25541261
- Tdo2: marker, IEP PMID:3899109
- Hnrnpk: implicated, IDA PMID:16837467
- Calca: marker, IEP PMID:17151309; IEP PMID:19152794
- Rfx6: implicated via orthology, IEA based on RFX6 (Hsa)
- Wdr35: marker, IEP PMID:20224876
- Ramp2: marker, IEP PMID:14717924
- Adk: marker, IEP PMID:12729803
- Gip: marker, IEP PMID:12789546
- F7: implicated, IDA PMID:10910004; IDA PMID:11474472 | marker via orthology, IEA based on F7 (Hsa) | marker, IEP PMID:10899350; IEP PMID:16779662
- Gstm2: implicated via orthology, IEA based on GSTM1 (Hsa)
- Bmp8b (bone morphogenetic protein 8b): implicated via orthology, IEA based on gbb (Dme)
- Bglap: marker, IEP PMID:19494718
- Nfkbia: marker, IEP PMID:22483164 | implicated, IDA PMID:20188823
- Bad: implicated, IDA PMID:17870134; IDA PMID:21330660
- Apob: marker, IEP PMID:17292734 | marker via orthology, IEA based on APOB (Hsa)
- Bdnf: marker, IEP PMID:24857910; IEP PMID:30816461
- Fbn1: marker, IEP PMID:16380460
- Stat3 (signal transducer and activator of transcription 3): marker, IEP PMID:18230613
- Gad1: implicated, IDA PMID:1924335
- Cel: marker, IEP PMID:8446851
- Cyp11a1: marker, IEP PMID:20826654
- Hey1: marker, IEP PMID:30886104
- Ucp3: implicated via orthology, IEA based on UCP3 (Hsa) | marker, IEP PMID:10868941
- Bcl2l1: implicated, IDA PMID:17870134
- Mir7b: implicated, IDA PMID:32544883
- Anxa2: marker, IEP PMID:11423489
- Cfd: marker, IEP PMID:8372111
- Pdyn: marker, IEP PMID:16924480
- Agtr2: marker, IEP PMID:12172324
- Kcnn4: marker, IEP PMID:24589593; IEP PMID:29167619
- Hprt1: marker, IEP PMID:3043317
- Mmp9: marker, IEP PMID:17569353; IEP PMID:23089644; IEP PMID:23423566
- Slc38a2: marker, IEP PMID:11798158
- Gck: implicated, IMP PMID:2132180 | implicated via orthology, IEA based on GCK (Hsa)
- Tlr4: marker, IEP PMID:16740310; IEP PMID:24878329 | marker via orthology, IEA based on TLR4 (Hsa)
- Ctsb: marker, IEP PMID:10393385 | implicated via orthology, IEA based on CTSB (Hsa)
- Adrb1: marker, IEP PMID:21054861
- Abcb4: implicated, IDA PMID:12055592
- Acot2: marker, IEP PMID:17438340
- Uts2r: implicated, IMP PMID:16267137
- Gapdh: marker, IEP PMID:27655796
- Eef2: marker, IEP PMID:7513958
- Atp2a3: marker, IEP PMID:20122173
- Adm: marker, IEP PMID:16955796
- Abcg8: marker, IEP PMID:14618236
- Srd5a2: marker, IEP PMID:12749121
- Pcsk1: marker, IEP PMID:11730986
- Mfn2: marker, IEP PMID:27998959; IEP PMID:28483572
- Ache (acetylcholinesterase): marker, IEP PMID:1385785; IEP PMID:19296211; IEP PMID:19303406 | implicated, IDA PMID:19347982
- Cx3cl1: marker, IEP PMID:15153757
- Abcc2: marker, IEP PMID:17664251; IEP PMID:19356064; IEP PMID:20487213
- Mtr: marker, IEP PMID:18936199
- Phka1: implicated, IDA PMID:11692172
- Cx3cr1: marker, IEP PMID:15153757
- Htr2a: marker, IEP PMID:21521772
- Defb1: marker, IEP PMID:16740310
- Il2ra: implicated, IMP PMID:18503494; IDA PMID:18503494
- Ace2: marker, IEP PMID:18679036
- Stra6: marker, IEP PMID:28734946
- Gsta4: marker, IEP PMID:14693714
- Itga3: marker, IEP PMID:20525748
- Pck1: implicated, IDA PMID:17651728
- Hmgcs2: marker, IEP PMID:7902069
- Socs3: marker, IEP PMID:18356406
- Mdm2: marker, IEP PMID:23530877
- Andpro: marker, IEP PMID:20007950
- Scnn1a: marker, IEP PMID:18029369
- Atg7: marker, IEP PMID:24993523
- Itgb1: marker, IEP PMID:20187441
- Cyp51: marker, IEP PMID:10876162
- Abcg2: marker, IEP PMID:28679589; IEP PMID:17915193
- Pgf: marker, IEP PMID:17917370
- Cyp2e1: marker, IEP PMID:19406192
- Drd1: implicated, IDA PMID:20513244 | marker, IEP PMID:1386820
- Guk1: marker, IEP PMID:17465459
- Ar: marker, IEP PMID:16398356; IEP PMID:31838605
- Cnr1: marker, IEP PMID:18401837
- Bdkrb2: marker, IEP PMID:12489796; IEP PMID:16138314
- Fabp2 (fatty acid binding protein 2): marker, IEP PMID:28085064
- Atp4b: marker, IEP PMID:20237950

Identifier: DOID:9351
Synonyms: diabetes
Parent terms: is a endocrine system disease; is a glucose metabolism disease
Child terms with annotated genes: Donohue syndrome (1); maturity-onset diabetes of the young (18); microcephaly, epilepsy, and diabetes syndrome (2); thiamine-responsive megaloblastic anemia syndrome (3); pancreatic hypoplasia-diabetes-congenital heart disease syndrome (1); Woodhouse-Sakati syndrome (1); gestational diabetes (61); prediabetes syndrome (16); neonatal diabetes mellitus (8); Diabetes Complications (241); type 2 diabetes mellitus (589); type 1 diabetes mellitus (195)
